Loktanella atrilutea: curated Gene Ontology annotations
Source: UniProt-GOA
Evidence codes: EXP inferred from experiment

phenylalanine ammonia-lyase activity (molecular function, GO:0045548)
- pal (Aromatic ammonia-lyase): enables, EXP PMID:38415939

tyrosine ammonia-lyase activity (molecular function, GO:0052883)
- pal: enables, EXP PMID:38415939
